Organism: Drosophila melanogaster
Source: Alliance of Genome Resources curated wild-type expression

Genes expressed here (1):
- eve (even skipped): (adult stage, in situ reporter) PMID:21195352

Structure: adult rectal valve
Valve at the posterior end of the adult hindgut, anterior to the rectal sac. It corresponds to a slight thickening of the intestine, followed by a constriction where it joins the rectum.
Identifier: FBbt:00003145
Parent terms: is a multicellular structure; part of adult posterior hindgut
